microRNA set: ZEB2
Species: Homo sapiens
Database: miEAA, TransmiR Transcription factors precursor

microRNAs (11):
- hsa-mir-200b
- hsa-mir-200a
- hsa-mir-15b
- hsa-mir-128-2
- hsa-mir-335
- hsa-mir-429
- hsa-mir-107
- hsa-mir-145
- hsa-mir-141
- hsa-mir-203a
- hsa-mir-200c
